regulation of sensory perception of pain
Homo sapiens, Harmonizome dataset GO Biological Process Annotations

Any process that modulates the frequency, rate or extent of the sensory perception of pain, the series of events required for an organism to receive a painful stimulus, convert it to a molecular signal, and recognize and characterize the signal. (Gene Ontology, GO_0051930)

Link: http://amigo.geneontology.org/amigo/term/GO:0051930
Set type: biological process
Association: gene-biological process associations from curated gene annotations
Measurement: association by literature curation

Genes (26):
- ACP3 (acid phosphatase 3)
- ADORA1 (adenosine A1 receptor)
- ADRA2C (adrenoceptor alpha 2C)
- CCK (cholecystokinin)
- CCL3 (C-C motif chemokine ligand 3)
- COMT (catechol-O-methyltransferase)
- EDN1 (endothelin 1)
- EDNRB (endothelin receptor type B)
- F2R (coagulation factor II thrombin receptor)
- GRIN2A (glutamate ionotropic receptor NMDA type subunit 2A)
- GRIN2D (glutamate ionotropic receptor NMDA type subunit 2D)
- GRM1 (glutamate metabotropic receptor 1)
- IL10 (interleukin 10)
- KCNJ10 (potassium inwardly rectifying channel subfamily J member 10)
- MGLL (monoglyceride lipase)
- NPFF (neuropeptide FF-amide peptide precursor)
- NPY2R (neuropeptide Y receptor Y2)
- OPRD1 (opioid receptor delta 1)
- OPRM1 (opioid receptor mu 1)
- OPRPN (opiorphin prepropeptide)
- OXT (oxytocin/neurophysin I prepropeptide)
- SCN11A (sodium voltage-gated channel alpha subunit 11)
- SLC9A1 (solute carrier family 9 member A1)
- SPX (spexin hormone)
- TAFA4 (TAFA chemokine like family member 4)
- VIP (vasoactive intestinal peptide)
